Osteogenesis imperfecta type 4 ORPHA:216820
Homo sapiens, Enrichr library Orphanet Augmented 2021

Set type: genes associated with a disease
Resource: http://www.orphadata.org/

Genes (109):
ADAMTS12 ADAMTS2 ADAMTS7 ADAMTSL1 ADGRA2 ANGPTL2 ANTXR1 BGN C1QTNF5 C1R CALD1 CALU CAVIN1 CCN1 CCN2 CCN4 CDH11 COL12A1 COL14A1 COL16A1 COL1A1 COL1A2 COL3A1 COL4A1 COL4A2
COL5A1 COL5A2 COL6A1 COL6A2 COL6A3 CPZ CRTAP CSPG4 CXCL12 DDR2 EDNRA EFEMP2 EMILIN1 FAP FBLN1 FBLN2 FBN1 FBXL7 FERMT2 FIBIN FKBP10 FKBP9 FLNC FN1 FNDC1
FSTL1 GAS1 GJA1 GLT8D2 GPC6 GPX8 HSPB6 HSPG2 HTRA1 ISLR KIRREL1 LAMB1 LAMB2 LMOD1 LOX LOXL1 LOXL2 LRRC15 LUM MEDAG MFAP2 MFAP4 MFGE8 MMP2 MRC2
MRGPRF MXRA5 MXRA8 NES NFATC4 NID2 NNMT OLFML3 P3H3 PAMR1 PCDH18 PCOLCE PDGFRA PDGFRB POSTN PPIB PRRX1 SERPINF1 SERPINH1 SNAI2 SOD3 SP7 SPARC SRPX SULF1
SYDE1 THBS2 THY1 TIMP3 TMEM38B TMEM47 TPM2 TWIST2 WNT1
